TAURINE
Homo sapiens, Probes & Drugs

Targets (25):
- BLM (BLM RecQ like helicase): biochemical pActivity 7.9
- GABBR1 (gamma-aminobutyric acid type B receptor subunit 1): agonist
- GABRA1 (gamma-aminobutyric acid type A receptor subunit alpha1): agonist
- GABRA2 (gamma-aminobutyric acid type A receptor subunit alpha2): agonist
- GABRA3 (gamma-aminobutyric acid type A receptor subunit alpha3): agonist
- GABRA4 (gamma-aminobutyric acid type A receptor subunit alpha4): agonist
- GABRA5 (gamma-aminobutyric acid type A receptor subunit alpha5): agonist
- GABRA6 (gamma-aminobutyric acid type A receptor subunit alpha6): agonist
- GABRB1 (gamma-aminobutyric acid type A receptor subunit beta1): agonist
- GABRB2 (gamma-aminobutyric acid type A receptor subunit beta2): agonist
- GABRB3 (gamma-aminobutyric acid type A receptor subunit beta3): agonist
- GABRD (gamma-aminobutyric acid type A receptor subunit delta): agonist
- GABRE (gamma-aminobutyric acid type A receptor subunit epsilon): agonist
- GABRG1 (gamma-aminobutyric acid type A receptor subunit gamma1): agonist
- GABRG2 (gamma-aminobutyric acid type A receptor subunit gamma2): agonist
- GABRG3 (gamma-aminobutyric acid type A receptor subunit gamma3): agonist
- GABRP (gamma-aminobutyric acid type A receptor subunit pi): agonist
- GABRQ (gamma-aminobutyric acid type A receptor subunit theta): agonist
- GLRA1 (glycine receptor alpha 1): agonist
- GLRA2 (glycine receptor alpha 2): agonist
- GLRA3 (glycine receptor alpha 3): agonist
- GLRB (glycine receptor beta): agonist
- GRIN2B (glutamate ionotropic receptor NMDA type subunit 2B): inhibitor
- LMNA (lamin A/C): biochemical pActivity 4.65
- SLC6A6 (solute carrier family 6 member 6): cellular pActivity 5.0
